GO term: sterol response element binding
Species: Gallus gallus
Database: Gene Ontology annotations
Description: Binding to a sterol response element (SRE), a nonpalindromic sequence found in the promoters of genes involved in lipid metabolism.
Identifier: GO:0032810
Synonyms: SRE binding
Parent terms: is a RNA polymerase II cis-regulatory region sequence-specific DNA binding
Aspect: molecular function
Evidence codes: IEA electronic annotation; TAS traceable author statement

Genes annotated directly (3):
- ACACA (acetyl-CoA carboxylase alpha): enables, TAS PMID:16931873
- NR1H3 (nuclear receptor subfamily 1 group H member 3): enables, IEA
- SREBF1 (sterol regulatory element binding transcription factor 1): enables, IEA
